GO term: nematode male tail tip morphogenesis
Species: Caenorhabditis elegans
Database: Gene Ontology annotations
Description: The process in which the anatomical structure of the adult male tail tip is generated and organized. In some species of rhabitid nematodes, the male tail tip undergoes a morphological change such that the most posterior hypodermal cells in the tail (hyp8-11 in C. elegans) fuse and retract anteriorly, changing the shape of the tail from a pointed, tapered cone, or spike, to a rounded, blunt dome.
Identifier: GO:0045138
Parent terms: is a male anatomical structure morphogenesis
Aspect: biological process
Evidence codes: IEA electronic annotation; IGI genetic interaction; IMP mutant phenotype

Genes annotated directly (76):
- acn-1 (Inactive angiotensin-converting enzyme-related protein): involved in, IMP PMID:14559923
- ani-1 (Anillin-like protein 1): involved in, IMP PMID:15930113
- bec-1 (Beclin homolog): involved in, IMP PMID:17890369
- bro-1 (Core-binding factor subunit beta homolog bro-1): involved in, IMP PMID:17933794
- cdc-25.2 (M-phase inducer phosphatase;M-phase inducer phosphatase cdc-25.2): acts upstream of or within, IMP PMID:27923661
- cdh-3 (Cadherin-3): involved in, IMP PMID:9012534
- cdk-1 (Cyclin-dependent kinase 1): acts upstream of or within, IMP PMID:27923661
- ced-10 (Ras-related protein ced-10): involved in, IGI with plx-1 PMID:24004945; IGI with unc-6 PMID:24004945
- cyb-3 (G2/mitotic-specific cyclin-B3): acts upstream of or within, IMP PMID:27923661
- cyd-1 (G1/S-specific cyclin-D): acts upstream of or within, IMP PMID:27923661
- cyl-1 (Cyclin L homolog cyl-1): acts upstream of or within, IMP PMID:27923661
- dbl-1 (Protein dbl-1): involved in, IMP PMID:12717735
- dmd-3 (Doublesex- and mab-3-related transcription factor dmd-3): involved in, IGI with mab-3 PMID:18550714; IMP PMID:18550714
- dpy-30 (Dosage compensation protein dpy-30): involved in, IMP PMID:7588066
- eff-1 (Protein kinase domain-containing protein): involved in, IMP PMID:11879640
- efn-4 (Ephrin-4): involved in, IGI with mab-20 PMID:12679110; IMP PMID:12679110
- egl-27 (Egg-laying defective protein 27;GATA-type domain-containing protein): involved in, IMP PMID:17506990
- egl-38 (Paired box protein 5 homolog): involved in, IMP PMID:9374390
- egl-5 (Homeobox protein egl-5): involved in, IMP PMID:12679110
- eor-1 (C2H2-type domain-containing protein;Zinc finger protein): involved in, IMP PMID:15355793
- exc-9 (Cysteine-rich protein 1): involved in, IMP PMID:18384766
- fem-2 (Protein phosphatase fem-2): involved in, IMP PMID:8824590
- hda-1 (Histone deacetylase 1): involved in, IMP PMID:17506990
- hda-2 (Putative histone deacetylase 2): involved in, IMP PMID:17506990
- hlh-2 (Helix-loop-helix protein hlh-2): involved in, IGI with lin-32 PMID:11076762; IGI with mab-5 PMID:11076762; IMP PMID:11076762
- iff-2 (Eukaryotic translation initiation factor 5A-2): involved in, IMP PMID:15003625
- ina-1 (Integrin alpha ina-1): involved in, IMP PMID:9247263
- kal-1 (WAP-type 'four-disulfide core): involved in, IMP PMID:11874923
- ksr-2 (Kinase suppressor of Ras B): involved in, IGI with ksr-1 PMID:11882296
- let-765 (Protein strawberry notch homolog): involved in, IMP PMID:20230814
- lin-22 (Helix-loop-helix protein lin-22): involved in, IMP PMID:9247331
- lin-32 (Protein lin-32): involved in, IGI with hlh-2 PMID:11076762; IMP PMID:11076762
- lin-41 (Protein lin-41): involved in, IMP PMID:16806150
- lin-44 (Abnormal cell lineage protein 44): involved in, IMP PMID:8026318
- lin-48 (Transcription factor ovo-like homolog lin-48): involved in, IMP PMID:10511553; IMP PMID:11532910
- lin-53 (putative histone-binding protein lin-53): involved in, IMP PMID:17506990
- lin-59 (putative histone-lysine N-methyltransferase lin-59): involved in, IMP PMID:10511553
- lin-9 (Protein lin-9): involved in, IMP PMID:10974557
- lon-8 (Protein lon-8): acts upstream of or within positive effect, IMP PMID:17374156
- mab-20 (Semaphorin-2A): involved in, IMP PMID:10648234; IGI with efn-4 PMID:12679110; IMP PMID:12679110
- mab-3 (Protein male abnormal 3): involved in, IMP PMID:15935777; IGI with dmd-3 PMID:18550714; IMP PMID:18550714
- mab-31 (Male abnormal protein mab-31): involved in, IMP PMID:20687916
- mab-9 (T-box protein 12): involved in, IMP PMID:2606353
- mig-2 (Ras-related C3 botulinum toxin substrate 1;Signal recognition particle protein): involved in, IGI with plx-1 PMID:24004945; IGI with pvf-1 PMID:24004945
- mig-32 (Polycomb group RING finger protein 3 homolog mig-32): involved in, IMP PMID:19211678
- nob-1 (Homeobox protein nob-1): involved in, IMP PMID:10781051
- pdi-3 (Protein disulfide-isomerase): involved in, IGI with dpy-18 PMID:12424233
- plx-1 (Sema domain-containing protein): involved in, IMP PMID:24004945
- plx-2 (Plexin-2): involved in, IGI with mab-20 PMID:15030761
- pvf-1 (Platelet-derived growth factor (PDGF) family profile domain-containing protein): involved in, IGI with mig-2 PMID:24004945; IGI with plx-1 PMID:24004945; IGI with unc-6 PMID:24004945
- ram-2 (Nematode cuticle collagen N-terminal domain-containing protein): involved in, IMP PMID:2245913
- ram-5 (ZP domain-containing protein): involved in, IMP PMID:10899109
- rba-1 (putative histone-binding protein rba-1): involved in, IMP PMID:17506990
- ref-1 (Regulator of fusion ref-1): involved in, IGI with mab-3 PMID:15935777
- rnt-1 (Runt-related transcription factor rnt-1): involved in, IMP (occurs in blast cell) PMID:16226243; IMP PMID:31083672
- sma-2 (Dwarfin sma-2;MH2 domain-containing protein): involved in, IMP PMID:12717735
- sma-3 (Dwarfin sma-3): involved in, IMP PMID:12397107; IMP PMID:12717735
- sma-4 (Dwarfin sma-4;MH2 domain-containing protein): involved in, IMP PMID:12717735; IGI with sma-6 PMID:9847239
- sma-6 (Serine/threonine-protein kinase receptor sma-6): involved in, IMP PMID:12679110; IMP PMID:12717735; IGI with sma-4 PMID:9847239; IMP PMID:9847239
- sma-9 (Transcription factor sma-9): involved in, IMP PMID:12717735; IMP PMID:17397820
- spat-3 (E3 ubiquitin-protein ligase RING2 homolog spat-3): involved in, IMP PMID:19211678
- sup-17 (Disintegrin and metalloproteinase domain-containing protein 10 homolog): involved in, IMP PMID:28068334
- tsp-12 (Tetraspanin-12): involved in, IGI with tsp-14 PMID:28068334
- tsp-14 (Tetraspanin-14): involved in, IGI with tsp-12 PMID:28068334
- uba-1 (E1 ubiquitin-activating enzyme): involved in, IMP PMID:18636104
- unc-129 (BMP-like protein unc-129): involved in, IGI with mab-20 PMID:15030761
- unc-130 (Forkhead box protein unc-130): involved in, IMP PMID:11018016
- unc-40 (Netrin receptor unc-40): involved in, IMP PMID:24004945
- unc-5 (Netrin receptor unc-5): involved in, IGI with plx-1 PMID:24004945
- unc-51 (Serine/threonine-protein kinase unc-51): involved in, IMP PMID:17890369
- unc-6 (Netrin unc-6): involved in, IMP PMID:24004945
- vab-3 (Paired box protein 6 homolog): involved in, IMP PMID:12679110; IMP PMID:7659160
- ver-1 (Protein ver-1): involved in, IGI with plx-1 PMID:24004945; IGI with unc-6 PMID:24004945; IEA
- ver-3 (Tyrosine-protein kinase receptor ver-3): involved in, IGI with plx-1 PMID:24004945; IEA
- ver-4 (Tyrosine-protein kinase receptor ver-4): involved in, IGI with plx-1 PMID:24004945; IGI with unc-6 PMID:24004945; IEA
- wee-1.3 (Membrane-associated tyrosine- and threonine-specific cdc2-inhibitory kinase wee-1.3): acts upstream of or within, IMP PMID:27923661

Genes annotated directly: involved in, IEA (8):
kin-15, kin-16, kin-30, old-1, old-2, R09D1.12, W04G5.10, Y50D4B.6
